CENP-A containing chromatin
Candida dubliniensis CD36, Gene Ontology annotations

The specialized chromatin located in the centromeric core region or the entire centromeric region in organisms with point centromeres, which is enriched for CENP-A-containing nucleosomes. This chromatin forms a 3-dimensional structure which provides a platform for kinetochore assembly and microtubule attachment.

Identifier: GO:0061638
Synonyms: centromeric core region chromatin; chromatin containing CENP-A
Parent terms: is a chromatin; part of chromosome, centromeric core domain
Aspect: cellular component
Evidence codes: IEA electronic annotation

Genes annotated directly (3):
- BRN1 (condensin subunit): located in, IEA
- CD36_43600 (uncharacterized protein): located in, IEA
- GLC7 (type 1 serine/threonine-protein phosphatase catalytic subunit): located in, IEA
